Set: small intestine
Species: Homo sapiens
Database: Harmonizome dataset TISSUES Curated Tissue Protein Expression Evidence Scores
Description: The part of the intestine that lies between the stomach and colon, consists of duodenum, jejunum, and ileum, secretes digestive enzymes, and is the chief site of the absorption of digested nutrients. The proximal portion of the intestine. (BRENDA Tissue and Enzyme Source Ontology, BTO_0000651)
Set type: tissue
Association: protein-tissue associations by integrating evidence from manual literature curation
Measurement: association by literature curation

Genes (503):
A1CF, AASDH, ABCA9, ABCC10, ABCE1, ABT1, ACD, ACSL5, ACTR6, ACTR8, ADAMDEC1, ADAP1, ADAT2, ADCK5, ADGRF1, ADH1B, ADH6, ADTRP, AHI1, AHSA2P, AKR1B10, AKR1E2, ALDH18A1, ANG, ANGPT1,
APOB, APOBEC1, AQP10, ARB2A, ARHGAP9, ARHGEF10, ARL14, ARMC7, ARMCX4, ASB7, ASIC5, ASS1, ATG16L1, ATP2B1, ATP2C2, ATP5F1A, B3GNT6, BAIAP2, BANK1, BATF2, BCS1L, BMP4, BOD1L1, BORA, BRAT1,
BTNL9, C14orf119, C17orf78, C2, CAB39, CACNB2, CACNB3, CAMKMT, CASC3, CBLB, CBR4, CCL11, CCNB1IP1, CCSAP, CD300LF, CD58, CD79A, CD79B, CDC23, CDC42EP4, CDCA7, CDHR3, CDK5RAP1, CDX1, CENPN,
CENPU, CERS5, CERS6, CES2, CFD, CHCHD1, CHCHD5, CHD8, CHMP4C, CHN1, CHN2, CHPF, CHST15, CIAO3, CIDEB, CLCA1, CLIC5, CLIC6, CLINT1, CLU, CMPK1, CNN1, COG4, COLGALT2, COQ8A,
CPPED1, CPS1, CREB3L3, CRIP1, CSGALNACT2, CTSC, CTSZ, CUX1, CUX2, CYBRD1, CYP4F12, CYP4F2, DCAF10, DDX51, DENND1C, DHDH, DHRS11, DHRSX, DHX35, DHX37, DIO3, DLX2, DMBT1, DNA2, DNASE1,
DNMT3B, DOK3, DST, DTX2P1-UPK3BP1-PMS2P11, DUSP3, EDC4, EEF1A2, EFHC2, EFNA3, EIF4E, ELAVL1, ELMO3, EMB, EMC3, EPRS1, ERBB3, ERF, ERLIN2, ETFDH, ETV7, EXOC3L1, FABP6, FAH, FAM111A, FAM131A,
FAM13A, FAM3C, FBXL19, FDX2, FGL2, FHIP1B, FHOD3, FKBPL, FKTN, FLVCR1, FOLH1, FSTL4, FUZ, GAA, GALR1, GATD1, GDPD3, GEMIN6, GFM1, GGNBP2, GGT5, GIMAP6, GLUD1, GNE, GOLIM4,
GON4L, GPR107, GPX3, GREM1, GRHPR, GUCA2A, HACD3, HAUS6, HCK, HDAC8, HELQ, HHLA2, HIBCH, HKDC1, HLX, HMCN2, HMGB1, HMGN3, HOOK3, HPS3, HPSE, HSD3B2, HTR3A, HTR3B, HTR4,
IAH1, IER2, IFI27L1, IFIT1, IGFLR1, IL17RE, ILF3, INSC, ISOC2, ITLN1, ITLN2, JCHAIN, KANSL3, KATNBL1, KAZALD1, KCNJ13, KERA, KIAA1191, KIAA1549, KIF24, KLC4, KLHL15, KRT20, KRTAP13-3, L3MBTL2,
LARP1B, LILRB5, LPP, LPXN, LSG1, LZTR1, MAFF, MAGI3, MAIP1, MAMDC2, MARCHF1, MBLAC2, MDP1, ME3, MED4, MEP1A, MEP1B, MEST, METTL25, MFN1, MFSD1, MGA, MGAM, MICALL2, MLLT6,
MOCS2, MOGAT2, MREG, MRM1, MRPL11, MRPS7, MS4A10, MS4A12, MTERF4, MTG2, MTMR11, MTTP, MUC17, MUC3A, MYL6, MYO1A, MYO9B, NAA35, NAA50, NAALADL1, NABP1, NAGS, NBL1, NDRG2, NELL2,
NEMF, NIPA2, NIPSNAP2, NKAIN3, NKAP, NKX2-3, NLGN1, NOB1, NOP16, NR1I3, NRF1, NRG1, NRIP2, NSUN3, NSUN4, NUDT13, NUFIP1, NUP160, NUP37, OAS1, OTUD5, OVCA2, P3H1, P4HTM, PAG1,
PAQR7, PARP12, PCNP, PDCD7, PDE9A, PDSS1, PEX11A, PEX26, PGGHG, PHF5A, PICK1, PID1, PIF1, PIGO, PIGR, PIM3, PITPNM1, PKNOX2, PLA2G2A, PLA2G4F, PLBD1, PLOD3, PLS1, PMS2P1, PMS2P3,
PMS2P5, PNPLA6, PODNL1, POF1B, POT1, POU2AF1, POU2F3, PPP1R11, PPP1R37, PPP4R3A, PQBP1, PRPF40B, PSMB10, PTGDR, PTGER3, PUDP, RAB11FIP1, RALGPS1, RASSF6, RBKS, RBP2, RBP5, RECQL5, REG3A, RERGL,
RETNLB, REXO1, RHEBL1, RIMS1, RNF121, RNF166, RNF186, RNF20, RNF32, RPL15, RPP21, RPS21, RRP1, RRP7A, RSRC2, SART1, SBF2, SCN5A, SEMA4D, SERPINB1, SERPINB5, SERPINB6, SETD2, SGIP1, SHQ1,
SLC10A2, SLC13A1, SLC17A4, SLC19A1, SLC25A40, SLC26A6, SLC28A1, SLC28A2, SLC29A1, SLC2A3, SLC2A5, SLC30A5, SLC34A2, SLC38A6, SLC39A3, SLC39A9, SLC44A4, SLC47A2, SLC51A, SLC5A4, SLC66A1, SLC71A1, SLC9A8, SLITRK6, SMARCC2,
SMARCD2, SMR3B, SNORD118, SNTA1, SOX10, SP110, SPAG16, SPCS3, SPG7, SPRING1, SS18L1, ST6GALNAC6, ST7, ST7L, STARD3, STARD5, STN1, STT3A, STX3, STXBP6, SUGP2, SUSD2, TAC1, TACR2, TADA2B,
TAF2, TBC1D2B, TCEANC, TCTN1, TDP2, TEFM, TENT4B, TERF2IP, TET3, TFB2M, TFF3, TGFB1, THEMIS, THOC7, THUMPD2, TIPE2, TM2D3, TM4SF20, TMCO4, TMEM139, TMEM143, TMEM161A, TMEM183A, TMEM205, TMEM260,
TMIGD1, TMPRSS15, TMX1, TPK1, TRAPPC5, TRIP10, TRPM6, TTC3, TTC38, TUBA1C, TXNDC15, UBXN11, UFM1, UGT3A1, URM1, USH1C, UVSSA, VIRMA, VPS16, VPS35, VSIG10, WBP1L, WDFY3, WDR33, WDR83OS,
XDH, XRN1, YRDC, YTHDF1, ZCCHC7, ZCCHC8, ZDHHC2, ZDHHC7, ZFR, ZNF248, ZNF271P, ZNF33B, ZNF483, ZNF507, ZNF513, ZNF552, ZNF564, ZNF573, ZNF576, ZNF579, ZNF641, ZNF644, ZNF655, ZNF781, ZNF816,
ZRSR2P1, ZSCAN9, ZUP1
